GO term: fusogenic activity
Species: Mus musculus
Database: Gene Ontology annotations
Description: The activity of joining two lipid bilayers to form a single membrane.
Identifier: GO:0140522
Parent terms: is a molecular_function
Child terms with annotated genes: SNAP receptor activity (38); GTPase-dependent fusogenic activity (5)
Aspect: molecular function
Evidence codes: IDA direct assay; IEA electronic annotation; ISO sequence orthology

Genes annotated directly (4):
- Stx11 (syntaxin 11): contributes to, IDA (part of SNARE complex) PMID:38198890; ISO
- Vamp4 (vesicle-associated membrane protein 4): contributes to, IDA (part of SNARE complex) PMID:38198890
- Snap23 (synaptosomal-associated protein 23): contributes to, IDA (part of SNARE complex) PMID:38198890; IEA; ISO
- Vamp8 (vesicle-associated membrane protein 8): contributes to, ISO

Further genes annotated to more specific terms (39):
Anxa7 Atl1 Atl2 Atl3 Bet1 Bet1l Bnip1 Gosr1 Gosr2 Opa1 Pick1 Sec22b Snap25 Snap29 Snap47 Snap91 Stx12 Stx16 Stx17 Stx18 Stx19 Stx1a Stx1b Stx2 Stx3
Stx4a Stx5a Stx6 Stx7 Stx8 Use1 Vamp1 Vamp2 Vamp3 Vamp7 Vamp9 Vti1a Vti1b Ykt6
